Gene set: negative regulation of signal transduction (GO:0009968)
Species: Danio rerio
Database: FishEnrichr library GO Biological Process GeneRIF
Set type: genes linked to the term through PubMed papers that mention both

Genes (9):
- flt1 (fms related receptor tyrosine kinase 1)
- cyp1a (cytochrome P450, family 1, subfamily A)
- rab5aa (RAB5A, member RAS oncogene family, a)
- rgs2 (regulator of G protein signaling 2)
- ahr2 (aryl hydrocarbon receptor 2)
- sox10 (SRY-box transcription factor 10)
- ppardb (peroxisome proliferator-activated receptor delta b)
- vegfaa (vascular endothelial growth factor Aa)
- ccdc136b (coiled-coil domain containing 136b)
